GO term: ATP-activated inward rectifier potassium channel activity
Species: Bos taurus
Database: Gene Ontology annotations
Description: Enables the transmembrane transfer of a potassium ion by an inwardly-rectifying voltage-gated channel, where the inward rectification is due to a voltage-dependent block of the channel pore by ATP. An inwardly rectifying current-voltage relation is one where at any given driving force the inward flow of K+ ions exceeds the outward flow for the opposite driving force.
Identifier: GO:0015272
Parent terms: is a inward rectifier potassium channel activity
Aspect: molecular function
Evidence codes: IEA electronic annotation

Genes annotated directly (2):
- KCNJ11 (potassium inwardly rectifying channel subfamily J member 11): enables, IEA
- KCNJ8 (potassium inwardly rectifying channel subfamily J member 8): enables, IEA
